Organism: Caenorhabditis elegans
Source: Alliance of Genome Resources disease annotations
Evidence codes: IEA electronic annotation

Associated genes (2):
- apd-3 (AP-3 complex subunit delta;AP-3 complex subunit delta domain-containing protein): implicated via orthology, IEA based on Ap3d1 (Mmu)
- apb-3 (AP-3 complex subunit beta): implicated via orthology, IEA based on AP3B1 (Hsa), Ap3b1 (Mmu)

Disease: Hermansky-Pudlak syndrome 2
A Hermansky-Pudlak syndrome that has material basis in homozygous or compound heterozygous mutation in the gene encoding the beta-3A subunit of the AP3 complex (AP3B1) on chromosome 5q14.1.
Identifier: DOID:0060540
Synonyms: Hermansky-Pudlak syndrome with neutropenia; HPS2; Platelet defects and oculocutaneous albinism
Parent terms: is a Hermansky-Pudlak syndrome
